# LSM11

Organism: Homo sapiens
Source: Harmonizome dataset Pathway Commons Protein-Protein Interactions
Set type: interacting protein
Association: protein-protein associations from low-throughput or high-throughput protein-protein interaction data
Measurement: association by data aggregation

LSM11, U7 small nuclear RNA associated.  (NCBI Entrez Gene Database, 134353)

Genes (39):
CLNS1A DDX17 DDX20 ELAVL1 ERH FBL FUBP1 GEMIN2 GEMIN4 GEMIN6 GEMIN7 GEMIN8 H2AC4 HNRNPA2B1 HNRNPH1 HNRNPH3 HNRNPR LSM10 MYBBP1A NONO NOP56 NRF1 PRMT5 SFPQ SMN2
SNRNP70 SNRPA1 SNRPB SNRPD1 SNRPD2 SNRPF SNRPG STRAP TAF5L THRAP3 TOP3A UBC WDR77 ZNF473

Link: http://www.ncbi.nlm.nih.gov/gene/134353
